Organism: Mus musculus
Source: Alliance of Genome Resources curated wild-type expression
Aspect: anatomical structure

Genes expressed here (95):
- Slco1a5 (solute carrier organic anion transporter family, member 1a5): (TS23, RNA in situ) PMID:21267068
- Myo7a (myosin VIIA): (TS25, immunohistochemistry) PMID:25370455; (TS22, RNA in situ) PMID:9435277; 4 more
- Foxf2 (forkhead box F2): (TS23, RNA in situ) PMID:21267068
- Lmx1a (LIM homeobox transcription factor 1 alpha): (TS23, RNA in situ) PMID:21267068
- Tnfaip2 (tumor necrosis factor, alpha-induced protein 2): (TS23, RNA in situ) PMID:21267068
- Hey1 (hairy/enhancer-of-split related with YRPW motif 1): (TS23, RNA in situ) PMID:18291358
- Mycl (Mycl proto-oncogene, bHLH transcription factor): (TS27, RNA in situ) PMID:21448975
- Aqp7 (aquaporin 7): (TS28, immunohistochemistry) PMID:12031518
- Gata2 (GATA binding protein 2): (TS19, RNA in situ) PMID:15499560
- Frem2 (Fras1 related extracellular matrix protein 2): (TS23, RNA in situ) PMID:21267068
- Sox10 (SRY (sex determining region Y)-box 10): (TS22, knock-in reporter) PMID:23684581; (TS23, RNA in situ) PMID:21267068; 3 more
- Ptprq (protein tyrosine phosphatase receptor type Q): (TS28, immunohistochemistry) PMID:14534255
- Rbm24 (RNA binding motif protein 24): (TS22, immunohistochemistry) PMID:30133047
- Dixdc1 (DIX domain containing 1): (TS25, RNA in situ) PMID:16378754
- Dusp6 (dual specificity phosphatase 6): (TS20, RNA in situ) PMID:18058922
- Ntn1 (netrin 1): (TS23, RNA in situ) PMID:21267068
- BC006965 (cDNA sequence BC006965): (TS23, RNA in situ) PMID:21267068
- Alcam (activated leukocyte cell adhesion molecule): (TS23, RNA in situ) PMID:21267068
- Prox1 (prospero homeobox 1): (TS22, immunohistochemistry) PMID:16538679
- Espnl (espin-like): (TS23, RNA in situ) PMID:21267068
- Sox9 (SRY (sex determining region Y)-box 9): (TS24, immunohistochemistry) PMID:19427409; (TS26, immunohistochemistry) PMID:19427409; 1 more
- Slc39a8 (solute carrier family 39 (metal ion transporter), member 8): (TS23, RNA in situ) PMID:21267068
- Tecta (tectorin alpha): (TS23, RNA in situ) PMID:21267068
- Lhfpl5 (lipoma HMGIC fusion partner-like 5): (TS27, knock-in reporter) PMID:17876667
- Mycn (Mycn proto-oncogene, bHLH transcription factor): (TS27, RNA in situ) PMID:21448975; (TS22, RNA in situ) PMID:21448975
- Otogl (otogelin-like): (TS28, immunohistochemistry) PMID:23122586; (TS27, immunohistochemistry) PMID:23122586
- Emx2 (empty spiracles homeobox 2): (TS23, RNA in situ) PMID:21267068
- Aqp2 (aquaporin 2): (TS23, immunohistochemistry) PMID:11081612; (TS26, immunohistochemistry) PMID:11081612
- Mmp17 (matrix metallopeptidase 17): (TS20, knock-in reporter) PMID:28926609
- Otol1 (otolin 1): (TS28, RT-PCR) PMID:21655225; (TS27, immunohistochemistry) PMID:20856818; 3 more
- Whrn (whirlin): (TS22, RNA in situ) PMID:16434480
- Irx1 (Iroquois homeobox 1): (TS23, RNA in situ) PMID:21267068
- Ivns1abp (influenza virus NS1A binding protein): (TS23, RNA in situ) PMID:21267068
- Sox2 (SRY (sex determining region Y)-box 2): (TS22, knock-in reporter) PMID:31227770; (TS23, RNA in situ) PMID:21267068; 11 more
- Myo6 (myosin VI): (TS23, immunohistochemistry) PMID:18291358
- Itih5 (inter-alpha-trypsin inhibitor, heavy chain 5): (TS23, RNA in situ) PMID:21267068
- Mir194-2 (microRNA 194-2): (TS23, RNA in situ) PMID:28941704; (TS20, RNA in situ) PMID:28941704
- Kirrel3 (kirre like nephrin family adhesion molecule 3): (TS19, RNA in situ) PMID:18022324
- Tectb (tectorin beta): (TS22, RNA in situ) PMID:10023815
- Tubb3 (tubulin, beta 3 class III): (TS24, immunohistochemistry) PMID:39655644
- Jag1 (jagged 1): (TS25, RNA in situ) PMID:10473135
- Cyp26a1 (cytochrome P450, family 26, subfamily a, polypeptide 1): (TS22, RNA in situ) PMID:16615129
- Gpc1 (glypican 1): (TS23, RNA in situ) PMID:21267068
- Pax2 (paired box 2): (TS19, RNA in situ) PMID:1977575; (TS22, RNA in situ) PMID:1977575
- Crabp2 (cellular retinoic acid binding protein II): (TS23, RNA in situ) PMID:21267068
- Ephb2 (Eph receptor B2): (TS22, knock-in reporter) PMID:10839360
- Tmod1 (tropomodulin 1): (TS23, RNA in situ) PMID:21267068
- Aqp3 (aquaporin 3): (TS28, immunohistochemistry) PMID:12031518
- Aldh1a2 (aldehyde dehydrogenase family 1, subfamily A2): (TS19, RNA in situ) PMID:11472854; (TS26, RNA in situ) PMID:15161092
- Lama5 (laminin, alpha 5): (TS23, RNA in situ) PMID:21267068
- Oc90 (otoconin 90): (TS27, immunohistochemistry) PMID:21655225; (TS24, immunohistochemistry) PMID:12651873; 3 more
- Cyp26b1 (cytochrome P450, family 26, subfamily b, polypeptide 1): (TS26, RNA in situ) PMID:15161092
- Smoc1 (SPARC related modular calcium binding 1): (TS23, RNA in situ) PMID:21267068
- Gfi1 (growth factor independent 1 transcription repressor): (TS22, immunohistochemistry) PMID:12441305; (TS24, RNA in situ) PMID:12441305; 1 more
- Akr1c6 (aldo-keto reductase family 1, member C6): (TS23, RNA in situ) PMID:21267068
- Epha7 (Eph receptor A7): (TS23, RNA in situ) PMID:21267068
- Gsc (goosecoid homeobox): (TS23, RNA in situ) PMID:21267068
- Otop1 (otopetrin 1): (TS28, RT-PCR) PMID:20554841; (TS27, RT-PCR) PMID:20554841; 2 more
- Fat3 (FAT atypical cadherin 3): (TS23, RNA in situ) PMID:21267068
- Lfng (LFNG O-fucosylpeptide 3-beta-N-acetylglucosaminyltransferase): (TS21, RNA in situ) PMID:9547240; (TS19, RNA in situ) PMID:9547240; 2 more
- Tgfb2 (transforming growth factor, beta 2): (TS21, RNA in situ) PMID:15031101; (TS25, RNA in situ) PMID:15031101
- Fgf16 (fibroblast growth factor 16): (TS19, RNA in situ) PMID:18773497
- Calb2 (calbindin 2): (TS27, immunohistochemistry) PMID:20856818
- Igsf9 (immunoglobulin superfamily, member 9): (TS23, RNA in situ) PMID:21267068
- Srrm4 (serine/arginine repetitive matrix 4): (TS28, RNA in situ) PMID:23055939
- Aldh1a3 (aldehyde dehydrogenase family 1, subfamily A3): (TS26, RNA in situ) PMID:15161092
- Ezr (ezrin): (TS23, RNA in situ) PMID:21267068
- Plxna4 (plexin A4): (TS24, RNA in situ) PMID:12591607
- Itga6 (integrin alpha 6): (TS28, immunohistochemistry) PMID:11891657
- Zmat4 (zinc finger, matrin type 4): (TS23, RNA in situ) PMID:21267068
- Gata3 (GATA binding protein 3): (TS19, RNA in situ) PMID:15499560
- Heyl (hairy/enhancer-of-split related with YRPW motif-like): (TS23, RNA in situ) PMID:18291358
- Gria1 (glutamate receptor, ionotropic, AMPA1 (alpha 1)): (TS23, RNA in situ) PMID:21267068
- Mir224 (microRNA 224): (TS27, RNA in situ) PMID:24470395
- Irx3 (Iroquois related homeobox 3): (TS23, RNA in situ) PMID:21267068
- Itga3 (integrin alpha 3): (TS28, immunohistochemistry) PMID:11891657
- Krt18 (keratin 18): (TS23, RNA in situ) PMID:21267068
- Bub3 (BUB3 mitotic checkpoint protein): (TS23, RNA in situ) PMID:21267068
- Col2a1 (collagen, type II, alpha 1): (TS20, immunohistochemistry) PMID:1879364
- Rasl11b (RAS-like, family 11, member B): (TS23, RNA in situ) PMID:21267068
- Fgf9 (fibroblast growth factor 9): (TS22, RNA in situ) PMID:10474167
- Otog (otogelin): (TS21, immunohistochemistry) PMID:11506947; (TS24, knock-in reporter) PMID:11506947
- Gpsm2 (G-protein signalling modulator 2 (AGS3-like, C. elegans)): (TS27, immunohistochemistry) PMID:20602914; (TS24, immunohistochemistry) PMID:20602914
- Ccdc50 (coiled-coil domain containing 50): (TS27, immunohistochemistry) PMID:17503326
- Smad5 (SMAD family member 5): (TS23, RNA in situ) PMID:21267068
- Aqp1 (aquaporin 1): (TS28, immunohistochemistry) PMID:12031518
- Mir194-1 (microRNA 194-1): (TS20, RNA in situ) PMID:28941704; (TS23, RNA in situ) PMID:28941704
- Dcps (decapping enzyme, scavenger): (TS23, RNA in situ) PMID:21267068
- Slc26a4 (solute carrier family 26, member 4): (TS23, RNA in situ) PMID:10449762; (TS28, RNA in situ) PMID:10449762
- Six1 (sine oculis-related homeobox 1): (TS19, RNA in situ) PMID:14695375
- Atoh1 (atonal bHLH transcription factor 1): (TS22, knock-in reporter) PMID:10364557; (TS21, knock-in reporter) PMID:35038200; 1 more
- Bmp4 (bone morphogenetic protein 4): (TS19, RNA in situ) PMID:9547240; (TS24, RNA in situ) PMID:9547240
- Slc17a8 (solute carrier family 17 (sodium-dependent inorganic phosphate cotransporter), member 8): (TS27, RNA in situ) PMID:29706463
- Aldh1a1 (aldehyde dehydrogenase family 1, subfamily A1): (TS26, RNA in situ) PMID:16615129; (TS26, RNA in situ) PMID:15161092
- Bmpr1b (bone morphogenetic protein receptor, type 1B): (TS20, RNA in situ) PMID:7750489

Further genes annotated to more specific terms (54):
- Msi1 (musashi RNA-binding protein 1)
- Nhlh1 (nescient helix loop helix 1)
- S100a1 (S100 calcium binding protein A1)
- Fgf8 (fibroblast growth factor 8)
- Myo15a (myosin XVA)
- Mir6715 (microRNA 6715)
- Pxn (paxillin)
- Tmc2 (transmembrane channel-like gene family 2)
- Tjp1 (tight junction protein 1)
- Mirc35hg (microRNA cluster 35, host gene)
- Mir182 (microRNA 182)
- Clic5 (chloride intracellular channel 5)
- Mir15a (microRNA 15a)
- Kcna10 (potassium voltage-gated channel, shaker-related subfamily, member 10)
- Sptan1 (spectrin alpha, non-erythrocytic 1)
- Hmx2 (H6 homeobox 2)
- Otx2 (orthodenticle homeobox 2)
- Sema4g (sema domain, immunoglobulin domain (Ig), transmembrane domain (TM) and short cytoplasmic domain, (semaphorin) 4G)
- Msrb3 (methionine sulfoxide reductase B3)
- Fut4 (fucosyltransferase 4)
- Plxna3 (plexin A3)
- Lrig1 (leucine-rich repeats and immunoglobulin-like domains 1)
- Nox3 (NADPH oxidase 3)
- Eya1 (EYA transcriptional coactivator and phosphatase 1)
- Crym (crystallin, mu)
- Sparcl1 (SPARC-like 1)
- Mir183 (microRNA 183)
- Prr15 (proline rich 15)
- Shh (sonic hedgehog signaling molecule)
- Grp (gastrin releasing peptide)
- Plxna1 (plexin A1)
- Ush1g (USH1 protein network component sans)
- Dll1 (delta like canonical Notch ligand 1)
- Tex15 (testis expressed gene 15 meiosis and synapsis associated)
- Tgfa (transforming growth factor alpha)
- Aqp9 (aquaporin 9)
- Lhx3 (LIM homeobox protein 3)
- Tmc1 (transmembrane channel-like gene family 1)
- Odf2 (outer dense fiber of sperm tails 2)
- Mir96 (microRNA 96)
- Usp8 (ubiquitin specific peptidase 8)
- Sulf1 (sulfatase 1)
- Calb1 (calbindin 1)
- Pten (phosphatase and tensin homolog)
- Kctd12 (potassium channel tetramerisation domain containing 12)
- Lrig2 (leucine-rich repeats and immunoglobulin-like domains 2)
- Itga8 (integrin alpha 8)
- Sobp (sine oculis binding protein)
- Zbtb11 (zinc finger and BTB domain containing 11)
- Mir140 (microRNA 140)
- Tjp2 (tight junction protein 2)
- Otx1 (orthodenticle homeobox 1)
- Htra1 (HtrA serine peptidase 1)
- Lef1 (lymphoid enhancer binding factor 1)

Structure: saccule
Identifier: EMAPA:17290
Parent terms: is a otolith organ; part of inner ear vestibular component; part of vestibular labyrinth
Child terms with annotated genes: saccule mesenchyme (6); saccule epithelium (55); macula of saccule (31)
